Disease: Respiratory Hypersensitivity
Species: Homo sapiens
Database: DisGeNET, all sources
UMLS: C0035228
Class: Pathologic Function

Score 0.3 or more (22):
CCR3 CLDN4 CXCL1 HRH1 HSPA5 IL4 IL6 IL15 SERPINE1 PTPN6 CCL8 CCL11 TLR4 CLDN5 TNF UPP1 VEGFA SLC30A4 SLC39A14 SLC39A1 SLC39A4 TSLP

Score below 0.1, mostly text-mined (1):
TRPM8
